Organism: Homo sapiens
Source: ChEA3 tissue library, muscle
Content: genes co-expressed with the factor in samples of this tissue

Co-expressed genes (300):
NFIX, AKT1S1, NR1H2, TBC1D17, TNFSF12, CEBPB, MAP2K2, NFIC, ABTB1, NHERF2, PDE4A, TOLLIP, TPRG1L, ZNF358, PNPLA2, HSPB6, PLCD3, CCDC92, SLC25A28, NPRL3, EPHX1, TICAM1, ZNF865, SLC2A4RG, MAP2K7,
ULK1, IQSEC2, CAMTA2, ZNF579, CUEDC1, ZNF524, SPATA2, D2HGDH, TESK1, GNA11, MYPOP, CTDNEP1, ANKRD35, RAB7A, SSU72, ZNF575, C11orf68, MAP2K3, CDK11B, VEGFB, EPN1, UBALD1, PIGZ, ZBTB4, HECTD3,
SLC8B1, SP2, RNPEPL1, UNKL, ZC3H3, SHARPIN, TMEM250, MAP3K10, CARM1, TNFRSF14, NAPA, FBRSL1, MED25, TMEM204, PRICKLE3, AGPAT3, SLC66A2, LRP3, ZFAND3, MOB2, TMEM150A, CBX7, MAF1, PLEKHM2, SLC1A7,
FLYWCH1, TPCN1, FBXW5, TNS2, SYVN1, CPTP, SH3RF3, SELENBP1, ZER1, MLXIP, RXRB, TMEM175, TOB2, MN1, DVL1, CTF1, RXRA, TMBIM1, CTSF, GSK3A, PRR12, TMEM109, SETD1B, UBALD2, NATD1,
RFNG, FHOD1, PSMF1, ARL2, HSF1, SELENOO, CRTC1, ZSWIM9, YPEL3, CENPB, NPEPL1, USF2, TAPBPL, BCL7B, TMEM8B, HEXD, MAP1LC3A, ZNRF1, MEF2D, ANXA11, ATP5F1D, DLGAP4, MAP2K5, TNFSF13, ZDHHC7,
CHMP4B, ADAMTSL5, NLRX1, CST3, SH2B2, CHMP6, ZBTB47, ARAF, GNPTG, ALAD, ZNF341, SLC43A1, FASTK, EVI5L, F8A1, VPS4A, KEAP1, CCDC97, COX6A2, CIZ1, UBXN1, TBX1, MEPCE, FBXL8, TRIM3,
FAM131B, PLEKHF1, LDLRAP1, NFATC1, POU6F1, AGAP2, DNPEP, RASA4, ELL, FAM89B, BTBD2, EXOC3, C16orf86, CCDC106, CTBP1, FAM50B, FBXO31, AKIRIN2, WDTC1, ZBTB7B, ZNF784, RGMA, SLC48A1, INTS11, CRAT,
CALCOCO1, DEXI, SPTBN4, VPS37C, SOX18, NPR2, METTL25B, SCN1B, HSF4, CNKSR1, RASL12, EN1, ABHD8, SORBS3, DMTN, DECR2, SPSB3, CNPPD1, LBX1, HOMER3, CDC37, FXYD1, ASB10, PI4KB, ZHX2,
TOM1, ZFYVE1, HCFC1R1, KIAA0930, BRI3, HOXA3, NAXD, TNIP2, TEX261, SLC9A8, MID1IP1, FOXO4, ATG2A, OSGIN1, HOXC10, IRF2BP1, ZNF703, MIB2, TLE1, RAB11B, PDLIM2, CRTC2, DBNDD1, RNF10, PARP10,
WBP2, TRIP10, DNAJC4, NOL3, DYRK1B, MCOLN1, PDAP1, LSM10, UBL7, CD99L2, GTPBP6, RSAD1, RASA4B, PCIF1, SETD1A, PHF1, HS6ST1, ARX, EIF4EBP3, RP11-5A19.5, THAP7, PPP1R1A, DENND4B, DGKZ, FAM234A,
REXO4, RNF220, FIZ1, MACROD1, GAA, NAGPA, TLE5, TSR3, POLL, MGLL, PPDPF, SAP30L, DOHH, VAMP2, SREBF1, VEGFD, DPP9, PNPLA7, GRK2, ASB16, CYP27A1, OCEL1, TOB1, JSRP1, CHCHD10,
DYNLL2, OR7E47P, TMEM143, MAFK, PEX5, EPS15L1, TWF2, TSNARE1, MRPS24, MAOB, PNPLA6, IMPA2, GYPC, DHPS, ZNF517, TCF15, SYNPO, MAP3K3, SQSTM1, GAMT, STIM1, DLST, ISCU, REX1BD, KLHL38

Transcription factor: ZBTB7A (zinc finger and BTB domain containing 7A)
